GO0034332 adherens junction organization
Mus musculus, miEAA, miRWalk GO mature

microRNAs (9):
- mmu-miR-1a-3p
- mmu-miR-133a-3p
- mmu-miR-758-3p
- mmu-miR-340-5p
- mmu-miR-362-5p
- mmu-miR-34b-5p
- mmu-miR-301b-3p
- mmu-miR-184-3p
- mmu-miR-124-3p
